# Diffuse Panbronchiolitis

Organism: Homo sapiens
Source: Rat Genome Database disease ontology annotations
Evidence codes: EXP inferred from experiment; IAGP association of genotype and phenotype; IEP expression pattern

Genes annotated directly (6):
- HLA-B (major histocompatibility complex, class I, B): susceptibility, IAGP PMID:9731015
- MBL2 (mannose binding lectin 2): susceptibility, IAGP PMID:15249448
- MUC5AC (mucin 5AC, oligomeric mucus/gel-forming): IEP PMID:15364771
- MUC5B (mucin 5B, oligomeric mucus/gel-forming): IAGP PMID:15709052
- MUCL3 (mucin like 3): EXP from CTD PMID:22152429
- TAP2 (transporter 2, ATP binding cassette subfamily B member): susceptibility, IAGP PMID:10323341

Shown not to apply (1):
- GC (GC vitamin D binding protein): no association, IAGP PMID:11757623

Identifier: DOID:9007425
Synonyms: DPB; PBLT
Parent terms: is a bronchiolitis; is a Haemophilus Infections
